Organism: Sus scrofa
Source: Gene Ontology annotations
Aspect: biological process
Evidence codes: IBA biological aspect of ancestor; IEA electronic annotation

Genes annotated directly (2):
- LRAT: involved in, IEA; IBA
- RETSAT: involved in, IBA; IEA

Genes annotated directly: involved in, IEA (24):
- ADH4 (alcohol dehydrogenase 4 (class II), pi polypeptide)
- AKR1B1 (aldo-keto reductase family 1 member B)
- AWAT2 (acyl-CoA wax alcohol acyltransferase 2)
- CYP1A2 (cytochrome P450 family 1 subfamily A member 2)
- CYP1B1 (cytochrome P450 family 1 subfamily B member 1)
- CYP2D6 (cytochrome P450 family 2 subfamily D member 6)
- DGAT1 (diacylglycerol O-acyltransferase 1)
- DGAT2 (diacylglycerol O-acyltransferase 2)
- DHRS3 (dehydrogenase/reductase 3)
- DHRS4 (dehydrogenase/reductase 4)
- DHRS7 (dehydrogenase/reductase 7)
- LIPE (lipase E, hormone sensitive type)
- LOC110259135
- PLB1 (phospholipase B1)
- PNLIP (pancreatic lipase)
- PNPLA2 (patatin like phospholipase domain containing 2)
- PNPLA4 (patatin like domain 4, phospholipase and triacylglycerol lipase)
- RBP4
- RDH10
- RDH11
- RDH12
- RDH13
- RDH14
- RPE65 (retinoid isomerohydrolase RPE65)

Genes annotated directly: involved in, IBA (11):
HSD17B6, LOC100512656, LOC100512795, A0A287APX3, A0A287BB58, LOC100626199, SDR9C7, RDH16, A0A287B476, RDH8, ADH1C

GO term: retinol metabolic process
The chemical reactions and pathways involving retinol, one of the three compounds that makes up vitamin A.
Identifier: GO:0042572
Synonyms: retinol metabolism; vitamin A1 alcohol metabolic process; vitamin A1 alcohol metabolism; vitamin A1 metabolic process; vitamin A1 metabolism
Parent terms: is a retinoid metabolic process; is a primary alcohol metabolic process; is a hormone metabolic process; is a olefinic compound metabolic process
